Organism: Homo sapiens
Source: ChEA3 tissue library, hematopoietic
Content: genes co-expressed with the factor in samples of this tissue

Co-expressed genes (300):
MTCO1P2, YBX1P1, OR2M1P, RP11-492O8.1, MTND1P33, AKR1B1P8, MTCO1P15, SLC41A3, KRT8P13, RP11-397E7.2, OR2M5, BMS1P3, RAB7A, KCTD14, RP11-326I11.1, PYHIN5P, ASIC1, CTC-260E6.7, ZMYM3, CLDN22, CTD-2022H16.3, SRM, UBE2WP1, RP11-598P20.3, TAF15,
RP11-616M22.10, RP11-321N4.5, TPT1P11, ULK4P1, RP11-750I4.2, MCM5, ZNF664, ZNF488, TAF5L, PORCN, AC108938.3, CAPNS1, TRPC2, CACNA1S, VN1R12P, CCND2P1, AL023875.1, TDRD7, TRBV12-1, HSD3BP2, LGALS9B, WDR27, RP11-404O13.4, VAC14, TTLL8,
CTC-512J12.6, USP50, ZNF319, HNRNPUL2-BSCL2, EIF1B, ZNRD2, ZNF609, CCNI, TRAV31, RP11-438J1.1, TSLIG2, RP11-1094M14.7, NDUFV1, NFIC, TSPOAP1, MRM2, APEX1, MRPS23, MYRIP, BHLHE40, ANP32A, MFRP, MTRNR2L8, RP11-241J12.1, NME4,
TSC2, RBPJL, PPDPF, AL022345.11, B4GALT4, NRARP, RP5-859I17.3, MRPS14, CBFA2T3, INHCAP, ADGRL1, SDK2, LINC03041, RP11-536C10.13, RAB34, MCM10, RP11-1275J23.3, YLPM1, RUNX1, ST13P21, OR52I1, SMARCC2, SMARCC1, GOLGA2P4, TPT1P9,
CTB-152G17.5, RP11-51L5.2, MT-ND4L, RP11-962G15.2, CCDC92, ZMIZ1, HSP90AB3P, CTD-2213F21.1, GLUD1P6, YWHAZP8, HSPE1P26, JAKMIP2, CLCN1, RPS4XP8, KRTAP12-4, RPS5P7, RP11-697E2.12, RP6-166C19.22, OSBPL9P5, RP11-598D12.2, POM121, RP5-1187M17.10, RP11-424C20.2, CST9LP1, P2RY2,
GIGYF2, SRCAP, KRTAP2-1, RP11-646D13.1, AC079767.3, PRPF8, NPM1P34, TRIM14, AC005019.2, SLC12A5, OR10G5P, AC135999.2, THBS4, SAMTOR, TRBV26OR9-2, CNOT7P1, KLK15, MTCO1P30, AL590763.16, TPMTP3, HAUS6P2, NUCLEOLIN, RPL13P2, HRNR, ELOVL7,
URI1, EEFSEC, RP1-43O17.2, HCFC1, YWHAG, YBX1P10, OR8S21P, RPL31, MAPKAP1, CHST11, TP53, MMD, PML, KRT18P25, NPM1P18, IGLL1, AADAT, RCC2, SELENON, ATP6V0E1P3, HNRNPUL1, RP11-697H10.1, CD34, GATAD2B, CTD-2370N5.3,
FBXL14, RTL4, POM121C, MTRNR2L6, RPL41P1, PLPBP, RP11-603J24.9, RERGL, RP11-540B6.3, RP1-172N19.4, TPRKBP2, RPS27P20, HNRNPUL2, HMGA1, CTD-2012B7.1, AREG, ATXN2L, MYADM, CRTAP, RPL12P39, RP11-488C13.1, ZEB1, ARHGAP35, RPS3AP9, BTF3P10,
AC009362.2, KHDRBS1, TNPO3, RP11-69L16.3, AC006978.6, REPIN1, AP000275.65, RPL5, ALS2, RTF1, HNRNPA3P13, GAPDHP68, SLAIN1, MTMR4, HMGN2P31, AC078974.2, NDUFAF8, RP4-800G7.2, CLEC3B, LARP1, DEPTOR, SETX, RFX7, WASH4P, MED26,
ZCCHC18, FBL, TPM3, TNKS2, ACTBP2, PATL1, NONO, RP11-449H3.2, RPL30, MLEC, RP11-548B3.3, RBMS2, RNF220, TCEAL3, GYS1, CREB3L2, FZD6, HSPA9, RP11-69L16.5, MORN2, MAPRE1P1, ESYT2, AC011998.4, CEP57L1P1, AC079781.5,
MCM6, MTDH, CD38, MYB, MAPRE1, TYMS, RIMBP3B, RPS13, AC090094.1, POLR2A, RP11-803B1.3, RPL12P8, POLD3, USP13, DTNB, RP11-395L14.13, CYTL1, RP11-356M20.2, RP11-278L15.7, KRT8P33, EID1, ARID1A, SPATA45, SEPTIN6, ELAC2,
CTD-2530H12.5, SYN1, EEF1A1P7, TUBB, AC108463.2, RPS7P10, TPM3P1, LRRC34, TCEAL4, RPL12, RP3-357I16.1, IGF1R, EEF1G, CENPVL3, RPS25, CHD4, FAM3C2P, MSI2, ARHGEF35, RP4-800M22.2, RP11-341B24.3, RP11-37J13.1, EIF5AP4, RBM10, TMTC1

Transcription factor: ZBED3 (zinc finger BED-type containing 3)
